Thymic hyperplasia
Homo sapiens, Enrichr library Rare Diseases AutoRIF ARCHS4 Predictions

Set type: genes associated with a disease
Resource: https://amp.pharm.mssm.edu/geneshot/

Genes (200):
OAS2, STAT6, ZC3H12A, CYTH4, TLR2, TFEB, UNC93B1, IRF7, ARRB2, WIPF1, EML3, RELT, GAK, CHST11, CD40, DHX58, ADORA2A, LILRB3, SIGLEC9, TMC6, IRF9, PLEKHO1, TRAF1, LGALS9, VAV1,
SMAP2, ITGAX, HCK, HELZ2, NCF1B, SLC15A3, NFKBIE, RELB, NINJ1, VASP, SASH3, CORO1A, APOL3, NOD2, TNIP1, DOCK2, HCLS1, RFTN1, PIK3R5, CCR1, RASSF5, IL4R, SQOR, TYMP, GMIP,
AOAH, NLRC5, PRKCD, ARHGAP45, TAP1, SUN2, RHOG, ADGRE5, CYBA, TNFAIP8, AMPD3, SIPA1, CCDC88B, WAS, PILRA, SLC43A2, IL10RA, DENND1C, JAK3, CCR5, NCKAP1L, HLA-E, GRN, FERMT3, TRIM25,
EMILIN2, ARHGAP27, STX11, ARID5A, ADPRH, ADCY7, PIM3, SBNO2, MOB3C, HLA-DRB1, NFKB2, HLA-B, PLEKHO2, AP5B1, LCP2, PARP12, CD37, TMEM127, PARP10, EFHD2, ARHGEF1, CRTC2, STXBP2, IRF1, HLA-DMB,
TOM1, CTSZ, PTPN6, RNF19B, RIN3, TICAM1, NCF2, BCL3, APOL6, ARHGEF2, MSC, MGAT1, TCIRG1, OGFR, HLA-DPB1, HLA-A, RAC2, ISG20, THEMIS2, FMNL3, PIK3CD, GPR132, PPP1R18, STAT5A, PPM1M,
FURIN, LSP1, SUSD6, RUNX3, MYO1G, CSK, PSD4, CD4, RAPGEF1, ADA2, KLF13, ARHGAP25, MAN2B1, SOCS1, ELL, ADAM8, LCP1, STK40, NCF1, IKZF1, MAPKAPK2, EHBP1L1, PIK3AP1, MOB3A, MX2,
IRF5, LPXN, LILRB1, CD53, ZNFX1, GPSM3, CDC42SE1, LILRB4, EHD1, CD48, LITAF, LYN, RASAL3, RPS6KA1, NFKB1, PARVG, FBRS, ELF4, TNFRSF14, TYK2, GBP2, ARHGAP30, APOBR, NCF1C, TGFB1,
OSCAR, MYO9B, CYTH1, PTK2B, PLCB2, SH3BP1, LAPTM5, AKNA, FMNL1, TEP1, CTSS, ARHGAP4, FCGRT, LILRB2, CTSH, SPI1, TNFRSF1B, ANXA11, APBB1IP, GRK2, FGR, TNFAIP2, GNAI2, ARAP1, DOCK8
